# Hydrogen peroxide

Organism: Homo sapiens
Source: Human Protein Atlas

Genes (8):
EPX MPO DUOX1 PXDN DUOX2 TPO LPO CAT
